WAY-628726
Homo sapiens, Probes & Drugs

Targets (4):
- ALDH1A1 (aldehyde dehydrogenase 1 family member A1): biochemical pActivity 4.4
- GAA (alpha glucosidase): biochemical pActivity 5.15
- KDM4E (lysine demethylase 4E): biochemical pActivity 4.55
- LMNA (lamin A/C): biochemical pActivity 5.25
